GO term: formylmethionine deformylase activity
Species: Mus musculus
Database: Gene Ontology annotations
Description: Catalysis of the reaction: N-formyl-L-methionine + H2O = L-methionine + formate.
Identifier: GO:0008463
Parent terms: is a hydrolase activity, acting on carbon-nitrogen (but not peptide) bonds, in linear amides
Aspect: molecular function
Evidence codes: IEA electronic annotation; ISO sequence orthology; ISS sequence or structural similarity

Genes annotated directly (1):
- Acy1 (aminoacylase 1): enables, ISS; ISO; IEA
